Organism: Homo sapiens
Source: Harmonizome dataset DISEASES Text-mining Gene-Disease Association Evidence Scores
Set type: disease
Association: gene-disease associations from automated text-mining of biomedical literature
Measurement: association by text-mining

Genes (7):
- JAZF1 (JAZF zinc finger 1)
- PHF1 (PHD finger protein 1)
- MDM2 (MDM2 proto-oncogene)
- GRB2 (growth factor receptor bound protein 2)
- PDGFRA (platelet derived growth factor receptor alpha)
- ENO2 (enolase 2)
- CD34 (CD34 molecule)

Set: heart sarcoma
A sarcoma and malignant neoplasm of heart that is located_in the heart. (Human Disease Ontology, DOID_5262)
